# ZNF595 (zinc finger protein 595)

Organism: Homo sapiens
Source: ChEA3, Enrichr query co-occurrence library
Content: the 300 genes that most often appear with the factor in gene lists submitted for enrichment analysis

Co-occurring genes (295):
ZNF718, PDE4DIP, EGR1, BHLHE40, NCOA3, LRIG1, HOOK2, PXDN, PTP4A3, RGS18, DLEC1, ZNF717, CXCL10, DDR2, AURKB, PLPPR3, HOOK1, PDPK1, KMT2C, PCDHB16, FOS, HHAT, ZNF141, MELTF, ZNF92,
TINAGL1, CHEK2, GDF15, DUSP5, ITM2C, CHD6, ZNF493, DDIT4, TXNIP, ZNF253, THBS1, RGS2, CDKN1A, LOXL2, CELSR1, STAT1, PIGU, TCF7L2, SLC7A11, CXCR4, LPIN1, SOCS3, MYC, COLEC11, SULF2,
ID1, VSIG2, PRIM2, FGFR1, PIK3R1, TRPS1, ZNF107, RORA, PDE4D, IFIT3, PDE4B, ZNF85, MAP2K3, RNF213, VCAN, ZNF43, FANK1, DUSP6, FANCA, PKN1, FKBP5, FRG1BP, JAG1, TGFBI, PLK2,
ABCB1, ANXA1, IFI6, AHNAK, MRTFA, TPTE, SERPINB8, CCL2, NBPF1, OAS1, HECA, KLF4, PRDM1, PMAIP1, SLC2A3, SMIM29, SGK3, ABCA1, IRS2, IFI16, FN1, IGF1R, ARRDC3, DACH1, UHRF1,
LPAR1, POLR1G, ZNF518A, DHX15, PITRM1, GNPDA1, DUSP12, CADPS2, DUSP22, CASP8, PRKCSH, NFIA, CXCL8, ARHGAP42, KIT, BIRC3, LTBP1, POLR2D, ZNF93, GPNMB, CCN2, TENT5C, CREB5, PSAT1, POLR1B,
CPA4, SGK1, ZNF626, ZNF138, TLE1, ANKRD36, IER3, ZNF680, OAS2, CACNA2D3, TRIB1, ZNF100, SYNE2, SLC39A10, PFKFB3, SNX16, CHD7, UBASH3B, MAL2, ITPR1, MKI67, SMARCA2, ZNF737, ZNF254, ZNF519,
TRAF3, ADAMTS1, MME, JUN, EDN1, RUNX1, ZNF91, ZNF429, IFI44L, ACTN1, TERT, PLCB1, CDK6, CCR7, CDCA7L, SATB1, CA2, BCAT1, MLF2, DPYSL2, LGALS12, TNFAIP3, EMB, NEURL1, VEGFA,
IQSEC1, MGST1, NT5E, LONP1, CYP1B1, MALAT1, IL6R, FMO4, SORL1, ZHX2, LAMP3, MUC20, ZMYND8, MAML3, IFI44, TOX, CCND1, PHLDA1, IGFBP3, IRF1, IL7R, PMEPA1, STAT3, EPHA4, CFLAR,
ASS1, GATA3, TNFSF10, DHRS3, ETS1, ARID5B, EGLN3, F13A1, FEM1C, LGALSL, MAN1A1, NBPF15, ADA, JARID2, PTPN4, SLC7A5, RHOU, GAS7, GATD3, ZNF117, ASPM, FZD9, MET, UPP1, CYRIA,
ID2, MCTP1, VDR, PTPRS, KNL1, CDH11, DUSP4, CYFIP2, RRM2, DLGAP5, EPHA3, TLE4, RGCC, ATF3, NFIB, SMAD3, SESN3, PLXNC1, RSAD2, PGF, NEDD9, PTCH1, ZNF880, IL32, OTULINL,
CD36, NFE2L3, EGFR, HDAC9, KLF6, SEMA6A, TP53INP1, NIBAN1, PLXNA2, RGS16, IL1B, CNTN1, LGALS13, USP18, FAT1, SLURP1, SOAT2, KLHL24, CEMIP2, IFIT2, ERAP2, ZNF675, ZNF681, RIPOR2, GSE1,
DST, NELL2, KCNMB3, OAS3, MYO5C, ST6GAL1, TGIF1, RNF125, PRKG1, ZNF443, AFF3, MDM4, ATP2B4, DDAH1, BACH2, TNC, CPVL, SPARC, WARS1, GPR160
